Set: ERBB4
Species: Homo sapiens
Database: Harmonizome dataset PhosphoSitePlus Substrates of Kinases
Description: erb-b2 receptor tyrosine kinase 4. This gene is a member of the Tyr protein kinase family and the epidermal growth factor receptor subfamily. It encodes a single-pass type I membrane protein with multiple cysteine rich domains, a transmembrane domain, a tyrosine kinase domain, a phosphotidylinositol-3 kinase binding site and a PDZ domain binding motif. The protein binds to and is activated by neuregulins and other factors and induces a variety of cellular responses including mitogenesis and differentiation. Multiple proteolytic events allow for the release of a cytoplasmic fragment and an extracellular fragment. Mutations in this gene have been associated with cancer. Alternatively spliced variants which encode different protein isoforms have been described; however, not all variants have been fully characterized. [provided by RefSeq, Jul 2008] (NCBI Entrez Gene Database, 2066)
Link: http://www.ncbi.nlm.nih.gov/gene/2066
Set type: kinase
Association: substrate-kinase associations from low-throughput or high-throughput phosphoproteomics data
Measurement: association by data aggregation

Genes (1):
ERBB4
